Organism: Homo sapiens
Source: DSigDB
Evidence: PubChem bioassay activity

Targets (4):
- TDP1 (tyrosyl-DNA phosphodiesterase 1): Potency 0.0411 uM; Potency 0.1032 uM; Potency 0.1496 uM; Potency 0.2661 uM
- PAX8 (paired box 8)
- GMNN (geminin DNA replication inhibitor): Potency 0.2311 uM
- NR1H4 (nuclear receptor subfamily 1 group H member 4): Potency 10.5901 uM

Compound: Decitabine
